Organism: Xenopus laevis
Source: Alliance of Genome Resources disease annotations
Evidence codes: IEA electronic annotation

Associated genes (2):
- ctnnbl1.L (catenin beta like 1 L homeolog): implicated via orthology, IEA based on CTNNBL1 (Hsa)
- ctnnbl1.S (catenin beta like 1 S homeolog): implicated via orthology, IEA based on CTNNBL1 (Hsa)

Disease: immunodeficiency 99
A combined T cell and B cell immunodeficiency that is characterized by the onset of recurrent sinopulmonary infections in early childhood and that has material basis in homozygous mutation in the CTNNBL1 gene on chromosome 20q11.
Identifier: DOID:0061069
Synonyms: IMD99; immunodeficiency 99 with hypogammaglobulinemia and autoimmune cytopenias
Parent terms: is a autosomal recessive disease; is a combined T cell and B cell immunodeficiency
